Organism: Homo sapiens
Source: Enrichr library Rummagene signatures
Set type: gene sets mined from supplementary tables of open-access papers
Resource: https://rummagene.com/

Labelled down (13):
- ADH4 (alcohol dehydrogenase 4 (class II), pi polypeptide)
- AKR1B10 (aldo-keto reductase family 1 member B10)
- AKR1B15 (aldo-keto reductase family 1 member B15)
- CAT (catalase)
- CKB (creatine kinase B)
- CKM (creatine kinase, M-type)
- CRAT (carnitine O-acetyltransferase)
- CRISP3 (cysteine rich secretory protein 3)
- CRYAB (crystallin alpha B)
- DBI (diazepam binding inhibitor, acyl-CoA binding protein)
- DSPP (dentin sialophosphoprotein)
- UQCRC2 (ubiquinol-cytochrome c reductase core protein 2)
- YBX1 (Y-box binding protein 1)

Set: PMC4131143-18 2014 1558 MOESM5 ESM.xlsx-5b YAHS Vs YA down-Unnamed 7
Study: PMC4131143
